interleukin-10-mediated signaling pathway
Homo sapiens, Gene Ontology annotations

The series of molecular signals initiated by interleukin-10 binding to its receptor on the surface of a target cell, and ending with the regulation of a downstream cellular process, e.g. transcription.

Identifier: GO:0140105
Synonyms: IL-10-mediated signaling pathway; interleukin-10-mediated signalling pathway
Parent terms: is a cytokine-mediated signaling pathway
Aspect: biological process
Evidence codes: IBA biological aspect of ancestor; IDA direct assay; IEA electronic annotation; IEP expression pattern

Genes annotated directly (8):
- IL10 (interleukin 10): acts upstream of or within, IDA PMID:10443688 | involved in, IDA PMID:24994464; IDA PMID:7749983; IBA; IEA
- IL10RA (interleukin 10 receptor subunit alpha): involved in, IDA PMID:16982608; IDA PMID:24367025; IEA
- IL10RB (interleukin 10 receptor subunit beta): involved in, IDA PMID:16982608
- JAK1 (Janus kinase 1): involved in, IDA PMID:7543512
- LILRB2 (leukocyte immunoglobulin like receptor B2): involved in, IEP (occurs in endothelial cell) PMID:17163451; IBA
- LILRB4 (leukocyte immunoglobulin like receptor B4): involved in, IEP (occurs in endothelial cell) PMID:17163451
- STAT3 (signal transducer and activator of transcription 3): involved in, IDA PMID:7543512
- TYK2 (tyrosine kinase 2): involved in, IDA PMID:7543512

Genes annotated directly: involved in, IBA (4):
LILRA1, LILRB1, LILRA3, LILRA2
